Dermatitis, Occupational
Homo sapiens, DisGeNET, curated associations

UMLS: C0028796
Class: Disease or Syndrome

Associated genes (8):
- NAT1 (N-acetyltransferase 1): score 0.30; CTD; 1 papers
- NAT2 (N-acetyltransferase 2): score 0.30; CTD; 1 papers
- ALDH2 (aldehyde dehydrogenase 2 family member): score 0.30; CTD; 1 papers
- BDKRB2 (bradykinin receptor B2): score 0.30; CTD; 1 papers
- HLA-DMA (major histocompatibility complex, class II, DM alpha): score 0.30; CTD; 1 papers
- IL10 (interleukin 10): score 0.30; CTD; 1 papers
- KNG1 (kininogen 1): score 0.30; CTD; 1 papers
- FOXP3 (forkhead box P3): score 0.30; CTD; 1 papers
